Organism: Mus musculus
Source: MSigDB 2026.2.Mm, GO biological process

Members (15):
Klf15, Klf5, Klf3, Prkd1, Shc1, Irs2, Klf4, Bcar1, Ednrb, Rbfox2, Klf11, Klf2, Kdm6a, Crk, Sirt6

Gene set: GOBP_RESPONSE_TO_ENDOTHELIN
response to endothelin
Exact source: GO:1990839
